GO term: negative regulation of transcription elongation by RNA polymerase I
Species: Aspergillus nidulans FGSC A4
Database: Gene Ontology annotations
Description: Any process that stops, prevents or reduces the frequency, rate or extent of transcription elongation mediated by RNA polymerase I.
Identifier: GO:2001208
Synonyms: negative regulation of RNA elongation from Pol I promoter; negative regulation of transcription elongation from RNA polymerase I promoter
Parent terms: is a negative regulation of transcription by RNA polymerase I; is a negative regulation of DNA-templated transcription, elongation; is a regulation of transcription elongation by RNA polymerase I
Regulates: negatively regulates transcription elongation by RNA polymerase I
Aspect: biological process
Evidence codes: IEA electronic annotation

Genes annotated directly (1):
- spt4 (transcription elongation factor SPT4): involved in, IEA
